climbing fiber
Sus scrofa, Gene Ontology annotations

The axon of inferior olive neuron that projects to the cerebellar cortex, largely via the inferior cerebellar peduncle. They range in diameter from 1-3 um and are myelinated until they enter the granule cell layer. They give off collaterals to the deep cerebellar nuclei. They synapse extensively with the dendrites of Purkinje cells in the molecular layer, where each fiber branches repeatedly to climb along the Purkinje cell dendritic tree. Each Purkinje cell is innervated by only a single climbing fiber.

Identifier: GO:0044301
Synonyms: climbing fibre
Parent terms: is a axon
Aspect: cellular component
Evidence codes: IEA electronic annotation

Genes annotated directly (2):
- C1QL1 (complement C1q like 1): located in, IEA
- DAB2IP (DAB2 interacting protein): located in, IEA
